SP3
Homo sapiens, miEAA, NPInter mature

microRNAs (111):
- hsa-miR-362-5p
- hsa-miR-493-5p
- hsa-miR-876-3p
- hsa-miR-182-3p
- hsa-miR-4307
- hsa-miR-606
- hsa-miR-412-3p
- hsa-miR-433-3p
- hsa-miR-126-3p
- hsa-miR-377-3p
- hsa-miR-26b-3p
- hsa-miR-429
- hsa-miR-138-2-3p
- hsa-miR-3143
- hsa-miR-524-3p
- hsa-miR-208b-3p
- hsa-miR-4676-3p
- hsa-miR-4311
- hsa-miR-224-3p
- hsa-miR-375-3p
- hsa-miR-140-3p
- hsa-miR-1260a
- hsa-miR-342-3p
- hsa-miR-130b-3p
- hsa-miR-4273
- hsa-miR-302c-3p
- hsa-miR-2117
- hsa-miR-129-5p
- hsa-miR-4306
- hsa-miR-424-3p
- hsa-miR-369-3p
- hsa-miR-1260b
- hsa-miR-18a-3p
- hsa-miR-196a-3p
- hsa-miR-522-3p
- hsa-miR-590-3p
- hsa-miR-577
- hsa-miR-520d-3p
- hsa-miR-4255
- hsa-miR-200c-3p
- hsa-miR-365b-3p
- hsa-miR-409-5p
- hsa-miR-146b-5p
- hsa-miR-302d-3p
- hsa-miR-4644
- hsa-miR-106b-3p
- hsa-miR-634
- hsa-miR-218-1-3p
- hsa-miR-31-5p
- hsa-miR-329-3p
- hsa-miR-539-3p
- hsa-miR-452-3p
- hsa-miR-19b-1-5p
- hsa-miR-142-3p
- hsa-miR-338-3p
- hsa-miR-3121-3p
- hsa-miR-98-5p
- hsa-miR-499a-3p
- hsa-miR-532-3p
- hsa-miR-196b-3p
- hsa-miR-93-3p
- hsa-miR-29a-3p
- hsa-miR-376c-3p
- hsa-miR-3167
- hsa-miR-204-3p
- hsa-miR-185-3p
- hsa-miR-1226-3p
- hsa-miR-494-3p
- hsa-miR-603
- hsa-miR-487a-3p
- hsa-miR-513a-3p
- hsa-miR-876-5p
- hsa-miR-497-3p
- hsa-miR-655-3p
- hsa-miR-7-2-3p
- hsa-miR-450a-1-3p
- hsa-miR-155-3p
- hsa-miR-18b-5p
- hsa-miR-28-3p
- hsa-miR-146a-3p
- hsa-miR-6835-3p
- hsa-miR-485-3p
- hsa-miR-200a-3p
- hsa-miR-495-3p
- hsa-miR-586
- hsa-miR-374b-3p
- hsa-miR-374a-3p
- hsa-miR-374c-5p
- hsa-miR-3133
- hsa-miR-211-3p
- hsa-miR-302b-3p
- hsa-miR-154-3p
- hsa-miR-299-3p
- hsa-miR-200b-3p
- hsa-miR-892c-3p
- hsa-miR-216a-3p
- hsa-miR-5688
- hsa-miR-208a-3p
- hsa-miR-186-3p
- hsa-miR-550a-3p
- hsa-miR-4735-5p
- hsa-miR-340-5p
- hsa-miR-141-3p
- hsa-miR-600
- hsa-miR-7153-5p
- hsa-miR-579-3p
- hsa-miR-633
- hsa-miR-1208
- hsa-miR-365a-3p
- hsa-miR-486-3p
- hsa-miR-5590-3p
